microRNA set: RNA phosphodiester bond hydrolysis (GO:0090501)
Species: Mus musculus
Database: miEAA, GO Annotations indirect mature

microRNAs (19):
mmu-miR-466q mmu-miR-3473c mmu-miR-680 mmu-miR-27a-5p mmu-miR-297c-5p mmu-miR-434-3p mmu-miR-5119 mmu-miR-126a-5p mmu-miR-181a-5p mmu-miR-1933-3p mmu-miR-675-3p mmu-miR-717 mmu-miR-5126 mmu-miR-136-5p mmu-miR-3097-3p mmu-miR-297b-5p mmu-miR-124-5p mmu-miR-297a-5p mmu-miR-541-5p
